increased facial tumor incidence
Mus musculus, Mouse Genome Informatics, Mammalian Phenotype annotations of single-gene genotypes

greater than the expected number of neoplasms on the face, usually in the form of a distinct mass, in a specific population in a given time period

Identifier: MP:0008018
Synonyms: increased facial tumour incidence
Parent terms: is a abnormal facial morphology; is a increased organ/body region tumor incidence
Child terms with annotated genes: increased mouth tumor incidence (5)

Genes whose perturbation gives this phenotype (1):
- Smarcb1 (SWI/SNF related BAF chromatin remodeling complex subunit B1): Smarcb1<tm1Gvk>/Smarcb1<+> PMID:16099835

Further genes annotated to more specific terms (5):
- Gon4l (gon-4 like)
- Per2 (period circadian clock 2)
- Gpx7 (glutathione peroxidase 7)
- Mdm2 (MDM2 proto-oncogene)
- Atp2a2 (ATPase, Ca++ transporting, cardiac muscle, slow twitch 2)
